Transcription factor: ATOH7 (atonal bHLH transcription factor 7)
Species: Homo sapiens
Database: ChEA3 tissue library, endocrine glands
Content: genes co-expressed with the factor in samples of this tissue

Co-expressed genes (300):
KRT18P28, RPL7P35, GPR15LG, PHB1P1, AC008265.2, KRT8P28, KRT18P27, RP3-426I6.2, RP11-350O14.18, KRT18P35, SRIP3, RP11-49P4.7, PSPC1P2, POM121L8P, DNTT, KRT8P9, RP11-247C2.1, DEFB103B, RFC3P1, DEFB103A, RP11-1G11.2, KRTAP2-2, RP13-672B3.2, IL17C, KRT18P32,
H1-9P, RPSAP31, BRD9P2, RPS2P39, RAET1L, CTAGE6, AC234582.2, KRT8P23, HCG4P8, RP11-166O4.4, EFNA2, KRT7, KRT8P11, NDUFAF4P1, RPL19P14, RP11-277I20.3, RP11-216L13.17, HRAS, SPANXN5, BTNL10P, UBA52P3, KRT78, FAM90A25P, SNRPGP2, ASS1P11,
PPP1R14BP5, CDK2AP2P2, BCL9P1, RP11-432N13.2, SCARF2, KRT6C, LLFOS-48D6.2, PPP1R14B, RP11-886H22.1, TINAGL1, KRT18P19, C1QL4, ASIC2, ERVV-2, BATF3, XXBAC-B444P24.10, DNM1P31, KRT8P1, MAPRE1P1, ATAD3A, MS4A12, GEMIN8P4, CTXN1, RPUSD1, UBTD1,
CSPG5, PKP1, OR2W3, ADAT3, ARL9, PCDHA7, LRFN4, SFN, C19orf33, BRCC3P1, C5orf46, CST6, ZDHHC18, GIPC1, CHAC1, ZNF668, RP11-810O3.2, PSG1, TRBV7-8, GGT8P, PRPS1, DRAP1, TSPO, EIF5A, S100A10,
RP11-309L24.6, H2AX, SLC46A2, FTH1, ADGRF4, PLAAT1, SHBG, KRT8P18, PHLDA2, RP11-468E2.6, NPY4R, G6PD, CATSPERQ, PHB1P20, TCF19, NUMBL, ZC3H3, RP11-566K11.2, RPS6KA4, KRTAP2-3, TP53I3, DOHH, DPRXP1, MISP, KRT8P29,
PANX2, IMPDH1P10, SAPCD2, KRT85, TEDC2, S100A3, TEAD4, HNRNPA1P10, PSMC1P10, ALYREF, SLC2A4RG, DNLZ, TMEM238, COTL1, CLCF1, SLC7A5, PSAT1, PABPC1, SH3GL1, MRGPRE, HM13, CTB-60B18.6, CNIH2, GSX2, RASSF7,
FNDC7, PKLR, IRAK1, ARHGDIA, GPSM1, PROSER2, SNAI1, PKMP5, CARM1, ASNS, S100A2, ISM2, CEL, CDC37, SF3A2, FOXD4L1, MSANTD3, RTN4R, SLC1A5, RP11-51F16.8, SCRIB, ZIC3, CERCAM, TMEM54, SPINDOC,
CHTF18, VEZF1P1, COPZ2, ANGPTL4, FAM50A, AMD1P1, WFDC10B, ARHGAP23, HLA-G, NACC1, CAVIN1, NT5DC2, SNAPC4, KRT8P20, KIFC1, LRRC20, HOXC5, ATF4, KRTAP1-5, PPP1R1A, PLK2, CYP24A1, HLA-H, RCN3, ADM5,
GUCY2D, CNN2P1, COMTD1, POLD1, E2F1, TOMM40, TBC1D3K, NECTIN2, USP32P3, RP11-100G15.7, CTU1, EIF3B, ADAM11, TRIM60P18, RP11-447L10.1, MYBL2, BTG4, NOC4L, MTFR2, EMP3, RP11-73M18.2, B4GALT2, TICAM1, CLDN6, UBE2S,
LHB, CDC42EP1, RP11-29H23.5, KCNK15, CHAF1A, CCDC85B, RAVER1, RUSC1, NKX2-5, GNAT1, CTD-2192J16.22, LFNG, CTSB, NELFB, RP11-338C15.2, CDKN2A, VARS1, SLC16A3, RP11-229A12.2, CST5, MARVELD1, SMARCE1P3, TUBB6, FBXL6, KB-1027C11.4,
GARS1, LOC102724560, RAB32, BYSL, CENPM, SLC22A6, PPIAL4D, SIRT6, TMEM201, CDCP2, RPSAP72, MUC22, SF3B4, SKA3, SRRM5, DCAF15, DDX39A, FOSL1, TLCD3A, MCM2, SMPD2, BOP1, CTB-60B18.10, CDK16, BOK,
STAC, ZNF787, SRM, DUSP8, SLC52A2, TELO2, MT1M, PPDPF, RP11-759L5.2, RP11-101O6.2, RPSAP63, SPATA2, RELB, RP11-329A14.2, LASP1, IVL, VASP, ANKRD13B, RRS1, DDX49, TUBB8P6, RP11-274B21.12, DAZAP1, JPT2, UHRF1
